neuronal stem cell population maintenance
Mus musculus, Gene Ontology annotations

Any process in by an organism or tissue maintains a population of neuronal stem cells.

Identifier: GO:0097150
Parent terms: is a stem cell population maintenance
Aspect: biological process
Evidence codes: IDA direct assay; IEA electronic annotation; IGI genetic interaction; IMP mutant phenotype; ISO sequence orthology

Genes annotated directly (28):
- Aspm (abnormal spindle microtubule assembly): acts upstream of or within, IMP PMID:19896444
- Cdh2 (cadherin 2): involved in, IDA PMID:24952463
- Dll1 (delta like canonical Notch ligand 1): involved in, IMP PMID:23695674; IEA
- Fancc (Fanconi anemia, complementation group C): acts upstream of or within, IGI with Foxo3 (occurs in brain ventricular layer) PMID:24483844; IGI with Foxo3 (occurs in brain subventricular zone) PMID:24483844
- Fancd2 (Fanconi anemia, complementation group D2): acts upstream of or within, IGI with Foxo3 (occurs in brain ventricular layer) PMID:24483844; IGI with Foxo3 (occurs in brain subventricular zone) PMID:24483844
- Foxo1 (forkhead box O1): acts upstream of or within, IGI with Foxo3 (occurs in brain subventricular zone) PMID:19896444
- Foxo3 (forkhead box O3): acts upstream of or within, IGI with Foxo1 (occurs in brain subventricular zone) PMID:19896444; IGI with Fancd2, Fancc (occurs in brain ventricular layer) PMID:24483844; IGI with Fancd2, Fancc (occurs in brain subventricular zone) PMID:24483844
- Hes1 (hes family bHLH transcription factor 1): involved in, IMP PMID:11399758; ISO; IEA
- Hes5 (hes family bHLH transcription factor 5): involved in, IMP PMID:11399758; ISO; IEA
- Hook3 (hook microtubule tethering protein 3): acts upstream of or within, IMP (occurs in extraembryonic component) PMID:20152126
- Igf2bp1 (insulin-like growth factor 2 mRNA binding protein 1): acts upstream of or within, IMP PMID:24192035
- Jag1 (jagged 1): involved in, IEA
- Mapk8 (mitogen-activated protein kinase 8): acts upstream of or within, ISO
- Mcph1 (microcephaly, primary autosomal recessive 1): acts upstream of or within, IMP (occurs in brain) PMID:21947081
- Mmp24 (matrix metallopeptidase 24): involved in, IDA PMID:24952463
- Notch1 (notch 1): involved in, IEA
- Pcm1 (pericentriolar material 1): acts upstream of or within, IMP (occurs in extraembryonic component) PMID:20152126
- Pofut3 (protein O-fucosyltransferase 3): acts upstream of or within, IMP PMID:23986452
- Prox1 (prospero homeobox 1): involved in, IMP PMID:20808958
- Prrx1 (paired related homeobox 1): acts upstream of or within, IDA PMID:23447615
- Rest (RE1-silencing transcription factor): involved in, IMP PMID:27819263
- Sct (secretin): acts upstream of or within, IMP PMID:21159798
- Sox2 (SRY (sex determining region Y)-box 2): involved in, IGI PMID:22198669
- Srrt (serrate RNA effector molecule homolog (Arabidopsis)): involved in, IMP PMID:22198669
- Ss18 (SS18, subunit of BAF chromatin remodeling complex): acts upstream of or within, IMP PMID:23785148
- Wdr47 (WD repeat domain 47): acts upstream of or within, IMP (occurs in brain) PMID:29078390
- Wdr62 (WD repeat domain 62): acts upstream of or within, ISO
- Yme1l1 (YME1-like 1 (S. cerevisiae)): involved in, IDA PMID:35172139
